Organism: Homo sapiens
Source: MSigDB 2026.2.Hs, GO biological process

Members (23):
CHD7 DCANP1 FOXF2 HNF1B HSD17B3 LHCGR LHX1 LRP2 NEUROG1 NIPBL NPR2 PKD1 PTPN11 RBP4 SHH SRD5A1 SRD5A2 STRA6 TACR3 TBX3 TIFAB WNT5A WT1

Set: GOBP_GENITALIA_DEVELOPMENT
genitalia development
Exact source: GO:0048806
